# WAY-311458

Organism: Homo sapiens
Source: Probes & Drugs

Targets (6):
- AMPC: biochemical pActivity 4.5
- NPC1 (NPC intracellular cholesterol transporter 1): biochemical pActivity 6.15
- RAB9A (RAB9A, member RAS oncogene family): biochemical pActivity 6.4
- RORC (RAR related orphan receptor C): biochemical pActivity 4.78
- SMN1 (survival of motor neuron 1, telomeric): biochemical pActivity 5.55
- TP53 (tumor protein p53): biochemical pActivity 4.8
